Organism: Mus musculus
Source: Mouse Genome Informatics, Mammalian Phenotype annotations of single-gene genotypes

Genes whose perturbation gives this phenotype (8):
- Cdkn1a (cyclin dependent kinase inhibitor 1A): Cdkn1a<tm1Led>/Cdkn1a<tm1Led> PMID:17848507; Cdkn1a<tm1Led>/Cdkn1a<+> PMID:17848507
- Eda (ectodysplasin-A): Eda<Ta>/Eda<+> PMID:13103353
- fd (fur deficient): fd/fd; fd<2J>/fd<2J>
- jd (juvenile depilation): jd/jd
- Sox18 (SRY (sex determining region Y)-box 18): Sox18<Ra-Op>/Sox18<+>
- Tgm3 (transglutaminase 3, E polypeptide): Tgm3<tm1Sjo>/Tgm3<tm1Sjo> PMID:22496784
- thnh: thnh/thnh
- us (urogenital syndrome): us/us PMID:7906966

Phenotype: decreased zigzag hair amount
reduced number of the truncal hairs that have two or more sharp bends with diameter constrictions at the bends, and contain one air cell in the medulla
Identifier: MP:0008538
Synonyms: decreased amount of zigzag hair; reduced amount of zigzag hair
Parent terms: is a abnormal zigzag hair morphology
